RPL15
Homo sapiens, Harmonizome dataset Pathway Commons Protein-Protein Interactions

ribosomal protein L15. Ribosomes, the organelles that catalyze protein synthesis, consist of a small 40S subunit and a large 60S subunit. Together these subunits are composed of 4 RNA species and approximately 80 structurally distinct proteins. This gene encodes a ribosomal protein that is a component of the 60S subunit. The protein belongs to the L15E family of ribosomal proteins. It is located in the cytoplasm. This gene shares sequence similarity with the yeast ribosomal protein YL10 gene. Although this gene has been referred to as RPL10, its official symbol is RPL15. This gene has been shown to be overexpressed in some esophageal tumors compared to normal matched tissues. Alternate splicing results in multiple transcript variants. As is typical for genes encoding ribosomal proteins, there are multiple processed pseudogenes of this gene dispersed through the genome. [provided by RefSeq, Nov 2011] (NCBI Entrez Gene Database, 6138)

Link: http://www.ncbi.nlm.nih.gov/gene/6138
Set type: interacting protein
Association: protein-protein associations from low-throughput or high-throughput protein-protein interaction data
Measurement: association by data aggregation

Genes (1837):
SRRM2, CCT6A, H2BC12L, RO60, YWHAQ, NOMO3, CORO1C, DDX42, EPB41L1, EEF1E1, TOP1, SEC24C, HSD17B4, PRPF19, ILF3, PCMT1, MAPK1, ACTR3, KRT15, DNMT1, RPL7L1, MRM1, UNC45A, DHCR7, TMEM160,
RTCB, SRM, SRSF9, PCCB, ZNF346, FAM120A, ATP5F1C, CLPP, PDCD6IP, KHSRP, TMEM205, IKBKE, ABHD12, BCAP31, TRMT112, NUP153, NAP1L4, SLC16A1, ESYT1, UBE2M, TRIM21, TUBB3, LSM12, HP1BP3, FANCI,
POLR1B, HDAC6, MET, TUBB4B, SNRPA1, EIF3G, AGO1, PSMD13, HSP90B1, ABCF1, RPL3, CD2AP, SRSF6, NDUFS1, MPP2, RPL13AP3, KCNH2, RPL26, VCP, SNRPG, ARF1, PCBP1, MAP3K11, S100A8, L1RE1,
RAB33B, HMGA1, MRPS18B, TP53, HSPA8, RPS27L, CDK13, DSG4, PCNA, RPS24, HYOU1, THOC6, ASAH1, SACK1H, LIN7A, TEFM, PURA, CTSD, DIMT1, ECPAS, BAX, TFAM, RPF2, UBTF, KCNAB1,
FLNC, STK4, DICER1, H2AC19, H2BC17, NOM1, KPNA2, DNAJC13, MBNL1, ANKHD1, DSG1, UBL4A, RFT1, TRAP1, CPT2, RBM19, PRPF8, SRSF4, ACLY, HSPA5, S100A7, RCBTB1, ANKFY1, CHUK, GRWD1,
GTF2I, COPB2, NAP1L1, RPS21, GTF3C3, LIMA1, TRA2A, ZC3H11A, ESD, SPTLC1, VDAC1, DDRGK1, SNRPD1, SNU13, IRGQ, WDR36, MYO6, HNRNPA2B1, NUP188, RAB15, H2BC9, NKRF, PDCD6, GNL2, FDFT1,
ACTA2, RPL36, KRT71, NCBP1, SYNJ2BP, U2AF1, MTPN, HDAC2, STK3, STAU1, KPNB1, TNPO1, H1-5, NOLC1, GFAP, H3C2, SUPT5H, ZNF638, SCRIB, HNRNPDL, HPSE, DDX39A, MAGOHB, MEMO1, PRKAB1,
PSMG2, NDUFA5, ACSM3, LAMA5, MRPS12, UTP14A, CSDE1, SERPINB12, RFC5, ACTC1, SMC4, RPS23, DNAJC9, NUDC, YAE1, PDIA3, NEK9, AFDN, AP2S1, TP53BP1, PARP1, COPE, STK10, ACP1, SFPQ,
PPL, SDF4, ME2, ST13, CAPRIN1, ATP5PO, NUP205, POLR1A, POLR1C, FLNB, ADAMTSL4, MYBBP1A, DARS1, MYO1C, MAX, SAR1A, RAD23A, DDX18, UTP23, CANX, RPL11, PPM1B, PIN1, PUM1, UFL1,
AIFM1, MARS1, SFXN1, NAA15, LMAN1, FKBP4, DPM1, TMED2, COXFA4, ALDH2, SF3B2, CCNT1, GNB4, DUT, NOP16, PXN, NCAPD3, SCO2, RPS15, EIF2AK4, XPO5, TIMM23, TSR1, PSMB5, FUBP3,
CBR3, SDHA, MARK2, MMS19, DGAT2L7P, DEK, GPI, HSPA1B, GNB2, FIP1L1, PSMB2, SERPINH1, HEBP1, UQCRC1, UTRN, ATAD3A, PUM3, NDUFV2, COX6C, PTGES3, TNK2, ATG3, DDX20, SYNE1, MYL12B,
MRPS17, PLEC, ALDOA, DDB1, NAA38, YWHAH, EFTUD2, KRT13, LRRC59, CSNK2B, SEC22B, SMARCC1, EIF1AX, ANP32A, NDUFA9, PPID, RAB21, FASTKD2, AGO2, RPS6, HAT1, EMD, MDN1, STAT2, TNRC6B,
POLR2E, CBL, FARSB, SEC24B, FLOT1, IGHG2, TOX4, ANXA2, CLTB, TUBB4A, EXOSC1, ATG7, LETM1, SON, DHX8, IGF2BP2, CBX3, GSTP1, PPP2R1B, HBE1, SNRPA, HDAC1, CSNK1A1L, PRDX6, KARS1,
MRPL48, CDK3, TAGLN2, TOP2B, STBD1, AHNAK, SURF4, MRPS26, CHP1, BSG, PSMA2, PRKAG1, H2AC6, CTNND1, TRIM45, TK1, ATP5F1A, PDXK, TUBB2A, AIMP1, MTFMT, PRKRA, LDHA, EIF2S1, ANP32B,
RPS25, PMVK, DLD, SMARCB1, EPDR1, SNRPD3, EPRS1, POLR1G, YBEY, POF1B, GAPDH, SMARCA4, PRKAA1, MRPS6, CAVIN1, BROX, POTEKP, ELOC, TEX10, WDR18, PACS1, CLIC2, RPS28, SF1, STOML2,
YES1, MYO18A, PSMD9, PNN, PAFAH1B2, PSMA6, HEATR1, GLA, NUDT16L1, UBAP2L, RANBP9, NSUN2, KRT14, MTDH, SF3B1, TNS2, KTN1, SRSF1, ACTR2, LMNB1, MRPS9, CUL2, YTHDC1, CDK7, RPL24,
SCAF1, P4HB, LARP1, SLIRP, SLC27A2, SUB1, CUL4A, ALB, LAS1L, EIF5, ASCC2, RRP1, KRT77, C3, MRPS34, GPC6, HNRNPA0, H2AC21, H2AZ2, ACTL6A, IGF2R, ASNS, TRMT61A, CAPZA2, CUL1,
YWHAE, CNN2, GNB3, RBM27, SEPTIN7, TBL2, DNAJC10, LEO1, MRPS16, ARCN1, LUC7L3, UCK2, SNRPB2, PRPF4, DYNC1LI1, OSBPL8, TRIP12, SLC25A4, PPP2R2B, CDC42, CKB, PPP1CA, CFL1, RPS20, NOP53,
FUS, PYCR3, PHF5A, EIF3L, SRSF12, HERC5, BZW2, CDC40, IPO7, AURKA, BLVRB, NOP58, TRMT6, LDHB, AKR7A2, BUB3, CALML5, KRT85, RPS10, RPL29, RBBP7, EWSR1, H2AC7, H2AC20, SREK1,
BUD23, ZFR, CTSA, ARHGEF6, STRAP, HSPA1L, AHSA1, PRKCI, H2BC12, POLRMT, MTHFD1, GPATCH4, MRPL18, ATP5MF, PLRG1, ALDOC, PSMB1, SDHB, NME1, MDH2, ULK3, TARDBP, PYGL, ATP1A1, SKP1,
RPS12, RPL23A, CCDC9, HSPB1, RPL36AL, RPL27, POTEE, DYNC1LI2, TOMM70, ANXA1, XRCC6, MIF, DDX28, RUVBL1, CYB5R3, VAMP8, PSMC3, MAPK8, RPS3A, RFC2, RAD50, FANCD2, ASCC3, VASP, RPL35A,
C18orf32, PDPK1, MRPS28, VAT1, MRPS14, ATP5F1B, EIF3D, MATR3, HNRNPU, PDCD5, BOLA2, DPY30, HNRNPA3, CIRBP, TSLIG3A, CEPT1, CELF2, SEPTIN9, KLB, RRS1, HBG1, CTPS1, PRKCA, PPP2R5C, PTRH2,
SNRPC, RAB11FIP5, SPR, RFC1, LONP1, PAICS, MAGOH, RPS17, ZFP91, MSN, SPTAN1, ATP5PD, DDX6, SMC2, TCERG1, IGHG1, NDUFA2, MYH10, MCM5, SCAMP3, IDI1, RPS2, MOGS, H2BC11, CAT,
CTNNA1, TCP1, PRPF31, GTF3C5, H1-2, COASY, ITGAV, CUL3, ILK, ATXN2L, SUMO2, WDR6, GDI2, RFC4, GALE, RPS18, FLCN, RPS29, AGRN, RPSA, H3-4, FBXO22, NIP7, FUBP1, CAMKK2,
SLC37A4, PPP1R12A, IMMT, RARS1, SPP1, RPL14, EXOSC6, FLII, PSMD6, IGHM, CWC22, STOM, RPL4, RPL17, DOK7, DDX24, FGFBP1, FLNA, G3BP2, TGM1, AFG3L2, WBP2, PTBP1, DNAH2, CAPZA1,
POLR2H, APOBEC3B, EIF6, RAB6A, PSMB6, ABCD3, RPN2, XAB2, TUBA3C, HSPA9, XRN2, PRPF38B, RAB11A, NUP88, CPT1A, F7, DDX3X, ENO1, ASB18, MRPS35, ATP5MG, EEF2, GSTO1, RPA3, H2BC5,
APOBEC3C, SSRP1, EIF2AK2, MYL4, PSMC5, RBM3, KIF2C, PI4KA, GUCY2F, MAPKAPK2, SUPT16H, HNRNPA1L2, ARFGEF2, FTSJ3, CASC3, CYP4Z2P, EPS15L1, RBM14, XPOT, AK2, SLC1A5, DNAJB1, PTPN23, AIMP2, PLOD1,
ERH, RBM4B, SIPA1, CYCS, PRPH, LSM3, CAMK2D, NDUFAF3, NKTR, RPS6KA4, PRPF6, MCCC1, NUDT21, RCC2, IPO4, WDR5, KRT73, TTC1, WDFY3, DDX56, PPIL1, CNBP, TMPO, PUS1, SEC24A,
NHP2, RPL10A, YBX1, PRDX4, BYSL, CKAP4, GNAI3, PSMB4, FERMT3, TAF15, SSR4, ACOT8, ASPH, H2AC1, MRPS31, BRIX1, FAU, RPS6KA1, CDIPT, VPS26A, MIDEAS, SSR1, ARF6, EMG1, ASF1B,
PPP3CB, KRT82, LRBA, NDUFA8, HSD17B12, INPPL1, EIF3A, EEA1, H2AC4, SIK3, RPS26, S100A11, HSD17B10, DHX36, PIP, ATP6V1B2, PRDX2, H2BC18, SEC23B, TMEM33, PIM1, CSNK2A1, HIP1R, NUP155, LGMN,
DBR1, PFKL, RPL19, SAP18, ARSB, ANXA4, FLG2, RBM15, TTLL12, TRIM28, POTEF, NCCRP1, AAK1, ZNF787, AP2A2, KRT33B, TECR, EEF1A1, GLRX3, MVP, NDUFAF4, NUAK1, PSMD2, TIAL1, PDIA6,
DDOST, DDX47, YWHAZ, AUP1, NIPSNAP1, KRT6B, NAPA, DAB2, PNO1, RANBP1, EIF4H, POLDIP2, H1-0, CCDC124, DHX16, ACOT13, ACIN1, SEC23A, SNRNP27, PRKAG2, KRT3, MYL6B, IST1, SRP9, IDS,
S100A9, EIF4G3, WDR11, PPA1, DLST, SEPTIN2, PTBP3, LYZ, SQSTM1, CALR, EIF3I, LCP1, BMS1, PRKCZ, EIF3K, NQO2, RANGAP1, RAB1B, ZC3H13, RPL26L1, NOP9, KBTBD6, LGALS7B, DGKE, RPL31,
MAP1B, MYL6, PRRC2C, STXBP3, AKAP8, SPCS3, C8orf33, HBG2, KRT17, H2AC25, PRKCSH, STX4, ACOX1, ACO2, RPL12, GP1BB, QPCT, RAE1, DAD1, AURKB, BRI3BP, MRPL9, PRKAB2, SNRNP200, SRSF10,
CHLSN, FSCN1, RPL18A, ALDH18A1, NIF3L1, PKM, EIF4A3, RPS9, ZC3H15, ATP6V1G2, WDR26, VDAC2, IMP3, EPPK1, RAB5C, HNRNPUL1, CCDC47, HSPG2, FMR1, RPN1, MRPS27, SPINDOC, PRDX1, MRE11, CPSF6,
NONO, NOP14, ALKBH7, LANCL1, RPL18, ACAT1, COPRS, H4C6, RPL35, TRMT2A, CPSF7, RAP2B, FBL, CAPN1, PPT1, FYTTD1, SLC25A12, RSL1D1, PGAM5, VTA1, CAMK1D, MRPL19, PCBP2, EEF1D, KRT1,
GTPBP10, RNMT, VASN, HSPD1, TARS1, LACTB, PYCR1, SRPK1, PAIP2, TGM2, TAF1, CSTB, HNRNPK, KRT80, POP1, RAB35, AP3D1, DPF2, SGPL1, ITSN2, SF3B5, ZNF510, KRT35, GMPPA, ITGB1,
RAN, ERLIN1, CRNKL1, TKT, DCUN1D1, HIP1, CSTF3, STAT3, DSC2, LASP1, CUL4B, EZR, MRPL12, PLOD3, NOC3L, HNRNPH2, SFN, NARS1, APRT, ARHGEF1, PRPS2, DHX9, ALG1, COMT, PSMD11,
HSDL2, PRKCB, FN1, AGBL1, SIK2, CCT8, NAA10, IRAK1, M6PR, CAP1, FEN1, DAP3, PSMD3, SRSF5, RPL32, UBE2NL, SMCHD1, ZYX, HEXIM1, STMN1, TUFM, H3C15, RBM17, EEF1B2, TUBA1C,
PPIH, WDR77, NAPG, MCM3, SACM1L, EIF4G2, KRT24, ALDH9A1, ATXN10, TNIK, CCDC86, TMEM109, RPL10L, PAK1IP1, STON2, TJP1, PHGDH, DHRS7B, SF3A1, PELP1, ATAD3B, EXOSC9, RBMXL2, HADHA, PAN2,
LARP4B, SNAP23, COL8A1, DSP, H2BC14, UPF1, DHRS7, HNRNPA1, CPNE1, EEF1G, ATP2A2, RANBP2, NECAP2, DDX17, HM13, SAR1B, HSP90AB1, CLTA, BCAS2, HTATSF1, VTN, SAMHD1, EIF3F, RACK1, PKP3,
CKAP5, KRT8, ATP5PB, PSMC2, ARRB1, PSMA5, KRT76, RBM26, RBM4, PICALM, RPL27A, SF3B4, PCM1, RPL7A, EPS15, SSB, PSMA4, PPIA, AKAP1, BAG4, DBN1, MARK1, RPS6KA6, LUZP2, ATP5PF,
YTHDC2, DYNC1I2, LMNA, RBM12, ASF1A, YWHAB, KRT2, SPTBN1, PRMT5, DGKZ, SOX15, TUBB1, EXOSC5, USP10, BMP2K, RAB1A, CLIC1, GRPEL1, RPS4X, LAMB2, DRG1, SRSF2, EIF4B, TUBA4A, RCN2,
HNRNPUL2, NPM1, KRT4, SCAP, ACTG2, PSMA7, TFRC, TUBA1B, H1-4, TFG, RCC1, THEM6, NOC4L, CBS, PNP, SART1, MYC, TMED10, CALCOCO2, PRPF39, CTTN, LRRC15, IGF2BP1, NFKB1, BAG6,
CHMP2A, RPS14, VAMP3, AP2A1, RBBP4, PSMD1, DNAJA2, PRDX3, KIDINS220, HSPH1, HNRNPH3, ARL2, VPS35, HADHB, PLS3, MSH6, NUP93, GPRC5A, DHCR24, CTSH, NOA1, RPTN, EIF5A, IQGAP1, DDX21,
RPA1, TBK1, HACD3, MPHOSPH10, PSMA1, TBC1D2B, DNAJC11, GRB2, CSNK1A1, RBMX, RBM22, PABPC3, CHTOP, ANK2, CHCHD3, MPP1, FNIP1, RNPS1, PGAM2, GLUD1, ESYT2, COPB1, PHB1, DHX15, MAD2L1,
CCT7, PSPC1, SART3, NOB1, U2SURP, RPS8, SNRNP70, GSK3B, EXOSC2, NUMA1, EGFR, RRP12, AKR1C1, PGK1, LGALS1, EEF1A2, DDX39B, TUBB6, GSK3A, AGFG1, ILF2, LSM14A, DSC1, SIRT7, THRAP3,
DNAJC7, KRT6A, MRPL15, UBR5, HNRNPL, DDR1, KRT5, SAG, PTCD3, DAZAP1, RPL22, RAB14, GYG1, TOMM22, AHCY, PKN2, BCKDHA, RAB7A, LSM2, TANK, IFI16, CLPB, TBC1D15, EIF5A2, KRTCAP2,
YWHAG, C1QBP, SNRPE, HNRNPD, RPLP0, MCCC2, DIAPH1, MRPS23, RPS19, PYM1, ZC3H4, CYB5B, TOP2A, DOK1, UBL5, RPS3, ARPC5L, CAMK2G, CHD4, GTPBP4, EIF3E, VPS28, IPO5, PLK1, TRPV4,
ZNF512B, IRS4, THOC2, FLOT2, RAB39A, DDX3Y, NDUFS3, GANAB, KRT78, SSR3, SMAP2, NOP10, ATG4B, YTHDF2, KEAP1, WDR45B, IMPDH2, PRMT1, HNRNPR, ARRB2, ELOB, MRPL13, MCM2, GYS1, SDCBP,
NAT10, CAD, TFB2M, ACACA, SRP14, GABARAPL2, PSIP1, TMX1, PTPN11, CCT5, UTP18, ARR3, AP2M1, ARPC3, PSMG1, AMPD1, GEMIN4, SERBP1, PSME3, SRI, SARS1, RPL30, MACF1, MOB1A, NEDD4,
HSP90AA2P, FASN, GTF3C1, ALDH3A2, PDCD10, GARS1, HSPE1, SERPINB2, EEF1A1P5, DDX27, LARS1, MICU2, POLR2I, SERPINB4, G3BP1, RPS6KA3, RPS27, GPC4, BZW1, LUC7L2, FAM91A1, PFKFB3, GLYR1, PSMC4, PRKAA2,
APOB, MARK3, CDC5L, BCLAF1, RTRAF, EXOSC10, ARG1, CDK4, PABPN1, ITGA5, HSP90AA1, SHOC2, CDSN, CEP250, SND1, ZNF326, DNM2, FKBP8, ATP1B3, CAPNS1, TTBK2, MCF2L, EP400, DYNLL1, PABPC1,
GEMIN5, VPS13D, CCDC85C, RPL34, KHDRBS1, STK33, GAK, H2BC21, ACTN4, HPRT1, MTA2, RPL6, MRPL41, SYNCRIP, CYP2C8, PSMB3, USP7, PSMC1, NOP2, ZMPSTE24, ITGB4, SMARCA5, SYK, TCOF1, MRPL40,
SCYL2, GALK1, TENM3, SDC3, RPL37, DNAAF4, RPS16, EDC4, ZRANB2, PTK2B, ACOT9, NUCLEOLIN, DDX23, SPCS1, MKI67, MYH14, H2AJ, MARK4, PDHB, HNRNPAB, IGKV1-5, MAIP1, KRT10, RRBP1, SLC25A6,
LAMP1, PRKACA, RPL5, MRPS7, DDX1, MRPS15, MAPK14, ARPC4, TMOD3, RAB11B, UBE2N, EXOSC4, RAVER1, VARS1, SLC3A2, SLC2A1, GEMIN2, SDAD1, UQCRC2, CAND1, LYPLA1, PLCD3, ELAVL1, ANKRD17, CLPX,
TIMM50, TAB1, PDIA4, PCYOX1, ALYREF, CARM1, LARP4, RPL28, ATG16L1, PCCA, NACA, RTCA, GNL3, H1-1, MRPS2, CRKL, CLTC, STRBP, SPIN1, SLC25A18, SERPINB3, MAPRE1, EIF3B, PABPC4, IL7R,
SEC11A, H2BC15, PDLIM5, GSN, SEC61B, HDLBP, UTP3, HLA-B, MYH9, SLC25A3, HRNR, RPL10, DUS3L, EXOSC3, NOP56, AAMP, BAG2, KRT75, TUBB, VAPA, DDX50, CORO1B, SRRM1, RAC1, RBM39,
TIMM10, AZI2, NTPCR, YBX3, SEC31B, FAM162A, RPL37A, TMED9, RALY, MELK, RPL8, EIF2S3, KANK2, HMGB2, TARS2, DDX54, KRT16, STIP1, DST, SRPRB, COPA, ACTB, DNAJA4, CTCF, TSLIG3B,
APOE, TIA1, GM2A, VIM, STAT5B, PES1, AZGP1, FAR1, EIF3C, RPS15A, ATP1A2, SRPK2, EBNA1BP2, RAB3GAP2, RSU1, DHX30, XPO1, SRSF3, POLR2A, CNP, EIF3H, ESR1, PPP2CA, GID8, ATP5F1D,
RPL7, H1-10, PDHA1, ZC3HAV1L, ATP9A, H2AC12, IARS1, SRSF8, TM9SF2, EIF5B, CSE1L, SNRNP40, NBR1, UBE2C, XRCC5, RPL23, ESF1, NIPSNAP2, RPLP2, SLC25A11, VCL, PKP1, DLX4, CNOT1, KCTD12,
HNRNPC, PIK3R2, H3-3A, RUVBL2, GABARAPL1, CWF19L1, CALM1, PSMA3, SET, DYNC1H1, PIGK, RNH1, EIF4A1, TGM3, DLAT, HMGB1, AP2B1, MLF2, SNX3, CUL5, HBA2, GNB1L, MCM6, HNRNPM, ITGA4,
UNC80, UBB, AGL, PRP4K, RBM10, KRT19, KRT9, KIF2A, HSPBP1, PGRMC1, NUP210, ARHGEF2, GMPS, SV2A, TPM3, RPL13A, POLR2C, ZCCHC3, HSPA6, MLLT11, H2AC14, TOE1, GCN1, STUB1, RNF2,
TLN1, TOMM34, SNRPB, WDR62, BCL2L2-PABPN1, TUBA8, GIGYF1, UBA5, EPB41, NXF1, GABARAP, EIF2B4, COPS5, OLA1, QARS, TF, CDK2AP1, PFN1, RBM42, UBE2L3, PNPLA6, KRT31, TXN, SLC25A1, JUP,
VCAM1, SRSF7, ACADM, SRRT, SMARCC2, FXR2, THBS1, PNKD, LRPPRC, SEC31A, RPS27A, PHB2, PGRMC2, EPN1, HSPA7, EIF4E, NSMAF, PWP1, PRKDC, SEC61A1, S100A16, ENO2, CPSF1, PFDN2, ARF5,
FAM186B, PSMD4, ZNG1F, RRP1B, H2BC3, PFN2, CLNS1A, SLK, KRT6C, HARS2, COX5A, COX4I1, POLR1F, HNRNPF, SLC1A3, RPS11, MAP4, RAP1B, CAPZB, TNK1, DNAJB11, H2BC7, ADAR, QKI, CLTCL1,
LLGL1, RPS13, ARL8A, PSMC6, CDK1, EPB41L5, RAB10, GOLGA7, H2BC26, PUF60, PA2G4, ATP5ME, TRA2B, GRSF1, PDAP1, SMC1A, TMC1, SLC25A10, PPP1CC, CCT3, UBR4, UBC, EIF4G1, SNW1, MRTO4,
NOC2L, PRKCD, MAGT1, MICU1, PPM1A, ARHGAP21, SF3B3, VSIG8, LGALS3BP, POLR2B, CSTA, SLC25A5, MOV10, HK2, ECH1, ZC3HAV1, ACTN1, FER, UBA52, ATP5MK, CPSF2, H2BC13, AQR, SF3A3, ERLIN2,
GTF3C4, U2AF2, RPL13, PPP2CB, GSTK1, POFUT2, RPL21, SPIN3, PPP2R1A, POLD1, RPS5, TTN, COPS6, CWC15, FXR1, GTF3C2, TBKBP1, LYAR, SEC11C, YARS1, HSPA4L, EIF3M, CCT4, HBZ, SLC25A13,
LMAN2, DYNC2H1, GOLGA2, ANXA7, GART, RDX, RPA2, NDUFA13, TUT4, RANBP6, KRT7, CHCHD1, ZC3H14, SNRPD2, PFKP, LARP1B, PEBP1, CHMP4B, ACTBL2, SLTM, CCAR1, PSMD12, MCM7, MTREX, H2AX,
RPLP1, NELFE, DHX57, TNPO2, USP15, GNB1, PCBD1, MACROD1, PRPF3, MPO, TPR, EPHX1, RPL38, RASAL3, TSR2, HNRNPH1, TPI1, RBBP6, KYAT3, TUBA1A, SRSF11, PPP1R10, SERPINB13, NQO1, CACYBP,
USP39, KRT18, LBR, NEDD8, RBM28, INTS1, LETM2, NUP214, NCOA7, ZW10, G6PD, MLEC, SPCS2, PPIE, CAVIN3, PAFAH1B3, ALDH1B1, RPS7, H2AC13, SNRPF, PRH2, SRPRA, MYO1B, RBM8A, LSM6,
CCT2, PPP6C, DDX5, ABCE1, SYNGR1, DCD, NUDT1, MACROH2A1, GAR1, TNPO3, AARS1, LYPLAL1, TTC9C, DKC1, RBM34, SSBP1, FTO, DECR1, CNN3, GTF2B, CHCHD6, COA6, RAC2, STK38, IGF2BP3,
PPP1CB, COX17, NDUFS7, EIF2S2, GOLGB1, RPL36A, DNAJA1, CLIC5, ETF1, PKN1, DDX55, HSPA4
